Dtx1 (deltex 1, E3 ubiquitin ligase)
Mus musculus, TFLink, small- and large-scale evidence

Targets (1):
Smarcc1
